GOMF_D_GLUCOSE_SODIUM_SYMPORTER_ACTIVITY
Mus musculus, MSigDB 2026.2.Mm, GO molecular function

D-glucose:sodium symporter activity

Exact source: GO:0005412

Members (7):
Slc5a4a Slc5a3 Slc5a2 Slc5a4b Slc5a1 Mfsd4b5 Slc5a11
